GO term: dynactin binding
Species: Xenopus tropicalis
Database: Gene Ontology annotations
Description: Binding to a dynactin complex; a large protein complex that activates dynein-based motor activity.
Identifier: GO:0034452
Parent terms: is a cytoskeletal protein binding
Aspect: molecular function
Evidence codes: IBA biological aspect of ancestor; ISS sequence or structural similarity

Genes annotated directly (1):
- bicdl1 (BICD family like cargo adaptor 1): enables, ISS

Genes annotated directly: enables, IBA (4):
bicd1, snx5, bicd2, bicd2l
